# disease by infectious agent

Organism: Caenorhabditis elegans
Source: Alliance of Genome Resources disease annotations
Further genes annotated only to more specific terms: 499
Evidence codes: IEA electronic annotation

A disease that is the consequence of the presence of pathogenic microbial agents, including pathogenic viruses, pathogenic bacteria, fungi, protozoa, multicellular parasites, and aberrant proteins known as prions.

Associated genes (4):
- xpg-1 (XPG (Xeroderma Pigmentosum group G) DNA repair gene homolog): implicated via orthology, IEA based on ERCC5 (Hsa)
- srp-8 (Serpin domain-containing protein): implicated via orthology, IEA based on SERPIND1 (Hsa)
- let-756 (Protein let-756): implicated via orthology, IEA based on FGF2 (Hsa)
- pik-1 (Pelle-like serine/threonine-protein kinase pik-1): implicated via orthology, IEA based on IRAK4 (Hsa)

Identifier: DOID:0050117
Synonyms: communicable disease; communicable diseases; infection; infections; infectious disease; infectious diseases
Parent terms: is a disease
Child terms with annotated genes: parasitic infectious disease (179); Pelvic Infection (1); Intraabdominal Infections (17); Bacterial Infections and Mycoses (386); viral infectious disease (284)
